Disease: retinitis pigmentosa 61
Species: Xenopus laevis
Database: Alliance of Genome Resources disease annotations
Description: A retinitis pigmentosa that has material basis in mutation in the CLRN1 gene on chromosome 3q25.
Identifier: DOID:0110373
Synonyms: RP61
Parent terms: is a retinitis pigmentosa
Evidence codes: IEA electronic annotation

Associated genes (2):
- clrn1.L (clarin 1 L homeolog): implicated via orthology, IEA based on CLRN1 (Hsa)
- clrn1.S (clarin 1 S homeolog): implicated via orthology, IEA based on CLRN1 (Hsa)
